# positive regulation of cellular response to macrophage colony-stimulating factor stimulus

Organism: Macaca mulatta
Source: Gene Ontology annotations
Aspect: biological process
Evidence codes: IEA electronic annotation

Any process that activates or increases the frequency, rate or extent of cellular response to macrophage colony-stimulating factor stimulus.

Genes annotated directly (2):
- TLR4 (toll like receptor 4): involved in, IEA
- TLR2 (toll like receptor 2): involved in, IEA

Identifier: GO:1903974
Synonyms: positive regulation of cellular response to M-CSF stimulus; positive regulation of cellular response to macrophage colony-stimulating factor; up regulation of cellular response to M-CSF stimulus; up regulation of cellular response to macrophage colony-stimulating factor; up regulation of cellular response to macrophage colony-stimulating factor stimulus; up-regulation of cellular response to M-CSF stimulus
Parent terms: is a positive regulation of response to macrophage colony-stimulating factor; is a regulation of cellular response to macrophage colony-stimulating factor stimulus
Regulates: positively regulates cellular response to macrophage colony-stimulating factor stimulus
